lipodystrophy
Rattus norvegicus, Alliance of Genome Resources disease annotations

A connective tissue disease that is characterized by marked reduction, absence, and/or the redistribution of adipose tissue.

Identifier: DOID:811
Synonyms: lipodystrophies
Parent terms: is a lipid metabolism disorder; is a connective tissue disease; is a Metabolic Skin Diseases
Child terms with annotated genes: proteasome-associated autoinflammatory syndrome (7); complete generalized lipodystrophy (7); partial lipodystrophy (12); mandibuloacral dysplasia type A lipodystrophy (1); mandibuloacral dysplasia type B lipodystrophy (1); lipoatrophic diabetes mellitus (1); Polycystic Lipomembranous Osteodysplasia with Sclerosing Leukoencephaly (1)
Evidence codes: IEA electronic annotation

Associated genes (11):
- Agpat2 (1-acylglycerol-3-phosphate O-acyltransferase 2): implicated via orthology, IEA based on AGPAT2 (Hsa)
- Atp6v0d1 (ATPase H+ transporting V0 subunit D1): implicated via orthology, IEA based on Atp6v0d1 (Mmu)
- Bscl2 (BSCL2 lipid droplet biogenesis associated, seipin): implicated via orthology, IEA based on BSCL2 (Hsa), seip-1 (Cel)
- Ccl12 (C-C motif chemokine ligand 12): marker via orthology, IEA based on CCL2 (Hsa)
- Ccl2 (C-C motif chemokine ligand 2): marker via orthology, IEA based on CCL2 (Hsa)
- Ebf1 (EBF transcription factor 1): implicated via orthology, IEA based on Ebf1 (Mmu)
- Lmna (lamin A/C): implicated via orthology, IEA based on LMNA (Hsa)
- Lpin1 (lipin 1): implicated via orthology, IEA based on Lpin1 (Mmu)
- Mipep (mitochondrial intermediate peptidase): implicated via orthology, IEA based on Mipep (Mmu)
- Pparg (peroxisome proliferator-activated receptor gamma): implicated via orthology, IEA based on PPARG (Hsa)
- Srebf1 (sterol regulatory element binding transcription factor 1): implicated via orthology, IEA based on SREBF1 (Hsa)

Further genes annotated to more specific terms (20):
Adra2a, Cav1, Cavin1, Cidec, Lipe, Lmnb1, Lmnb2, Notch3, Pcyt1a, Plaat3, Plin1, Pomp, Psmb10, Psmb4, Psmb5, Psmb8, Psmb9, Psmg2, Tyrobp, Zmpste24
